Organism: Mus musculus
Source: Rat Genome Database disease ontology annotations
Evidence codes: IAGP association of genotype and phenotype; ISO sequence orthology

Genes annotated directly (2):
- Clcn5 (chloride channel, voltage-sensitive 5): IAGP from MouseDO; ISO from CTD PMID:10561751; ISO from ClinVar PMID:10906159
- Ocrl (OCRL, inositol polyphosphate-5-phosphatase): ISO from ClinVar PMID:15108291

Further genes annotated to more specific terms (1):
- Inpp5b (inositol polyphosphate-5-phosphatase B)

Disease: Dent disease
A renal tubular transport disease that is characterized by tubular proteinuria, hypercalciuria, calcium nephrolithiasis, nephrocalcinosis and chronic kidney failure.
Identifier: DOID:0050699
Synonyms: Dent's disease; X-linked hypercalciuric nephrocalcinosis
Parent terms: is a X-linked recessive disease; is a renal tubular transport disease; is a nephrolithiasis
Child terms with annotated genes: Dent disease 1 (1); Dent disease 2 (2); low molecular weight proteinuria with hypercalciuric nephrocalcinosis (1)
